GO term: phospholipid transfer activity
Species: Pseudomonas aeruginosa PAO1
Database: Gene Ontology annotations
Description: Removes a phospholipid from a membrane or a monolayer lipid particle, transports it through the aqueous phase while protected in a hydrophobic pocket, and brings it to an acceptor membrane or lipid particle.
Identifier: GO:0120014
Synonyms: phospholipid carrier activity
Parent terms: is a lipid transfer activity
Aspect: molecular function
Evidence codes: IBA biological aspect of ancestor

Genes annotated directly (3):
- PA3212 (ABC transporter ATP-binding protein): enables, IBA
- PA4454 (hypothetical protein): enables, IBA
- PA4456 (ABC transporter ATP-binding protein): enables, IBA
